Organism: Canis lupus familiaris
Source: Gene Ontology annotations
Aspect: biological process
Evidence codes: IBA biological aspect of ancestor; IEA electronic annotation

Genes annotated directly (2):
- QTRT1 (queuine tRNA-ribosyltransferase catalytic subunit 1): involved in, IEA
- SH3GL2 (SH3 domain containing GRB2 like 2, endophilin A1): involved in, IBA

Further genes annotated to more specific terms (2):
- CORO1C (coronin 1C)
- TMCC1 (transmembrane and coiled-coil domain family 1)

GO term: membrane tubulation
A membrane organization process resulting in the formation of a tubular projection. This may face inwardly (as in tubular membrane invaginations) or outwardly (as in endosomal tubules).
Identifier: GO:0097749
Parent terms: is a membrane organization
Child terms with annotated genes: endosome membrane tubulation (2)
